Gene set: ANONYCHIA
Species: Homo sapiens
Database: Enrichr library DisGeNET
Set type: genes associated with a disease
Resource: https://www.disgenet.org

Genes (25):
- ATP6V1B2 (ATPase H+ transporting V1 subunit B2)
- COL17A1 (collagen type XVII alpha 1 chain)
- COL2A1 (collagen type II alpha 1 chain)
- DSP (desmoplakin)
- GJB2 (gap junction protein beta 2)
- GRHL2 (grainyhead like transcription factor 2)
- ITGA6 (integrin subunit alpha 6)
- ITGB4 (integrin subunit beta 4)
- JUP (junction plakoglobin)
- KLKB1 (kallikrein B1)
- LAMA3 (laminin subunit alpha 3)
- LAMB3 (laminin subunit beta 3)
- LAMC2 (laminin subunit gamma 2)
- LMX1B (LIM homeobox transcription factor 1 beta)
- NOG (noggin)
- PLEC (plectin)
- RIPK4 (receptor interacting serine/threonine kinase 4)
- ROR2 (ROR family WNT receptor 2)
- RSPO1 (R-spondin 1)
- RSPO4 (R-spondin 4)
- SOX9 (SRY-box transcription factor 9)
- TP63 (tumor protein p63)
- WNT10A (Wnt family member 10A)
- WNT7A (Wnt family member 7A)
- ZBTB20 (zinc finger and BTB domain containing 20)
